Set: negative regulation of protein serine/threonine kinase activity (GO:0071901)
Species: Caenorhabditis elegans
Database: WormEnrichr library GO Biological Process 2018
Set type: genes annotated to a Gene Ontology biological process

Genes (9):
egrh-1, F25B5.5, gck-1, inx-19, K09E9.4, kin-18, lip-1, nsy-4, wee-1.3
